Organism: Homo sapiens
Source: Enrichr library DisGeNET
Set type: genes associated with a disease
Resource: https://www.disgenet.org

Genes (59):
MIR151A, LMNA, IDS, PDE4D, MET, CAV3, SLC3A2, CALM1, GYG1, TSPO, ABCC9, TRDN, CYP2D6, ADAM17, PKP2, SGK1, DSC2, DSP, TNNT2, HRC, CALM3, CALM2, PLN, KCNH2, DTNA,
KCNE2, ADRB1, LDB3, TGFBR2, NR3C2, FBN1, F2R, KCNA3, ACE, F3, KCNQ1, GNB3, NOS1AP, JUP, CHRM3, TPM1, SCN5A, LAMA2, ANK2, TGFB3, KCNJ2, PDE4B, RYR2, ADRB2, SDF4,
AGTR1, GJA5, NFATC1, CACNA1C, AGT, GJA1, SEMA3A, CASQ2, KCNE1

Set: Ventricular arrhythmia
